Disease: Hermansky-Pudlak syndrome 7
Species: Homo sapiens
Database: Rat Genome Database disease ontology annotations
Description: A Hermansky-Pudlak syndrome that has material basis in homozygous mutation in the DTNBP1 gene on chromosome 6p22.3.
Identifier: DOID:0060545
Synonyms: DTNBP1-RELATED CONDITION; HPS7
Parent terms: is a Hermansky-Pudlak syndrome
Evidence codes: IAGP association of genotype and phenotype; ISS sequence or structural similarity

Genes annotated directly (1):
- DTNBP1 (dystrobrevin binding protein 1): IAGP from ClinVar; IAGP from OMIM; IAGP from ClinVar PMID:12923531; 4 more
